Set: neuroblast fate commitment (GO:0014017)
Species: Drosophila melanogaster
Database: FlyEnrichr library GO Biological Process 2018
Set type: genes annotated to a Gene Ontology biological process

Genes (30):
- ind (intermediate neuroblasts defective)
- pros (prospero)
- sc (scute)
- mid (midline)
- hb (hunchback)
- mira (miranda)
- ac (achaete)
- osa (osa)
- l(1)sc (lethal of scute)
- ham (hamlet)
- hkb (huckebein)
- inv (invected)
- stau (staufen)
- Kr (Kruppel)
- insc (inscuteable)
- kuz (kuzbanian)
- ase (asense)
- vnd (ventral nervous system defective)
- CycE (Cyclin E)
- N (Notch)
- numb (numb)
- run (runt)
- en (engrailed)
- Dr (Drop)
- pins (partner of inscuteable)
- da (daughterless)
- abd-A (abdominal A)
- spen (split ends)
- nkd (naked cuticle)
- brat (brain tumor)
